Kinase: STK33 (serine/threonine kinase 33)
Species: Homo sapiens
Database: KEA3, ARCHS4.coexp library
Content: genes co-expressed with the kinase across public RNA-seq samples

Co-expressed genes (300):
ABCA9 ABCC9 ACBD7 ACOT11 ADAM32 ADAMTSL3 ADCY2 ADGB AGBL2 AGO3 AKR1B15 ALG11 ALPK1 ANKLE1 ANKRD20A19P ANKRD20A3P ANKRD20A8P ANKRD36BP2 AP4S1 APOL4 ARHGAP28 ARL10 ARL17A ARMC3 ASB3
ASB4 ASPA ASTN2 ATP10B ATP5F1AP10 ATP9B ATXN3 B4GALNT2 BCAS4 BLOC1S6 C2CD3 CA5A CAPS2 CCDC122 CCDC125 CCDC144A CCDC148 CCDC169 CCDC30 CCDC90B CDHR3 CDKL5 CECR7 CEP43 CFAP221
CFAP54 CFAP65 CFAP69 CFAP70 CFAP74 CFAP91 CFAP92 CFLAR CHST12 CHST6 CIBAR2 CLN5 CMSS1 CNKSR3 COL28A1 CRYBB2P1 CSPG4P12 CYB5R4 CYB5R5 CYP3A5 CYP46A1 CYSLTR1 DCDC1 DDHD1 DELEC1
DLEC1 DMAC2L DNAAF1 DNAH10 DNAH11 DNAH12 DNAH2 DNAH3 DNAH6 DNAH7 DNAH9 DNAI4 DNAJC10 DNAL1 DNM1P51 DPY19L2P2 DRC8 DYNAP ECT2L EFCAB12 EFCAB3 EFCAB6 EFHC1 EPB41L4A EPPIN
ERVW-1 EYS FAM111B FAM216B FAM221A FAM227A FAM228B FAM47E FBXO15 FCRL5 FER FGF13 FGGY FHAD1 FOXD4L5 FOXL2NB FRK FSIP2 GADL1 GALR1 GK5 GLIPR1L2 GNRHR2 GOLGA2P5 GPR137C
GRAMD4P3 GSG1 GSTM2 GSTO2 GTF2IP7 GYG2P1 HELB HLA-DQA1 HLA-L HNRNPA1P54 HSD17B2 HTN1 HTN3 HTRA4 HYDIN HYKK IGFL4 INO80C INTU IQCF3 KATNAL2 KCNB1 KCNE4 KCNV1 KIAA1328
KIAA2012 KIF6 KIR3DX1 KLF8 KLRD1 KPNA5 KYNU L2HGDH LCLAT1 LDHAL6CP LHFPL5 LINC00680 LRRC74B MAGI2 MAP3K19 MBD5 MCF2L2 MED9 METTL21A MGAT4C MIPOL1 MORC4 MPV17L MYLK3 MYORG
NEDD4 NEGR1 NEK10 NFX1 NPAP1 NPHP1 NWD1 NXNL2 ODF2L OLA1P3 OPHN1 OPRD1 OPRM1 OR11A1 ORC4 PARP15 PATE4 PCDHA4 PCSK5 PEAK1 PGBD2 PGM5P2 PKD1L2 PLEKHA5 POTEC
POU5F2 PPIAL4G PPP5D1P PRDM5 PRDM7 PUS7L RAD51D RASEF RDH16 REXO1L1P RILPL2 RNFT2 ROCK1P1 RPAP2 RPS6KA5 SAXO2 SBSPON SCART1 SFT2D2 SHC4 SHISA9 SHPRH SKINT1L SLC14A2 SLC22A25
SLC27A5 SLC35E3 SLFN12L SMAD2 SNTN SPAG17 SPATA17 SPATA6L SPEF2 SPTLC3 SRD5A1 STARD8 STARD9 STK3 SUCLG2P4 SULT1B1 SULT1C5P SZT2 TCAF2 TCEANC2 TCTN1 TEX35 TEX9 TIGD1 TMC2
TMEM182 TMEM192 TMEM212 TMEM231 TMEM232 TMEM45A TOGARAM2 TPH2 TPTEP1 TRAPPC3L TRIM73 TSPAN19 TTC34 TTC7B UGGT2 UNC80 USP33 UTS2B VWA3B WDPCP WFDC1 WHAMMP3 WTIP XAF1 XRCC2
ZBBX ZBTB8B ZDHHC15 ZKSCAN3 ZNF19 ZNF200 ZNF26 ZNF280D ZNF37A ZNF37BP ZNF429 ZNF431 ZNF440 ZNF445 ZNF471 ZNF480 ZNF506 ZNF519 ZNF562 ZNF670-ZNF695 ZNF774 ZNF780A ZNF793 ZNF891 ZSCAN30
